microRNA set: positive regulation of protein polyubiquitination
Species: Homo sapiens
Database: miEAA, miRPathDB GO Biological process mature

microRNAs (7):
- hsa-miR-34a-5p
- hsa-miR-181a-5p
- hsa-miR-429
- hsa-miR-192-5p
- hsa-miR-200c-3p
- hsa-miR-200b-3p
- hsa-miR-215-5p
